Organism: Homo sapiens
Source: Harmonizome dataset GeneRIF Biological Term Annotations
Set type: biological term
Association: gene-biological term associations from literature-supported statements describing functions of genes
Measurement: association by literature curation

Genes (421):
BBC3, PCBP2, DNM1L, BAD, APLN, FOXP3, PRUNE2, CCKBR, MADD, CERT1, MIR125B2, CDKN1B, VEGFA, NOTCH2, SMARCE1, MIR4723, NOS2, TMEM102, TRADD, ITPR1, CADM1, BCL2A1, IGF1, SCRIB, FOXO3,
ENO2, KRT14, MITF, FEM1B, CDK1, GLIPR1, STK4, SPHK1, CAPN6, BIRC7, BCL2L15, CCNB1, PARP9, IL10, ENDOG, MIF, CD40, APOL6, PPIA, RHOA, SLC25A38, GDF15, RANBP9, ZEB1, FADD,
CDC73, IKBIP, RAF1, BCL2L1, SHC1, MYC, HTRA2, HRK, PIM1, DCC, PAK2, TPPP, EIF4EBP1, IRF5, TAT, IGF2BP1, RUNX2, MAX, MIR128-1, DLC1, SMPD1, LMNA, KRAS, BRI3BP, BCL10,
ANGPT1, XRCC6, RASGRP1, SEMA3A, HAX1, SGTA, FOXP1, MFGE8, GIP, IRF3, HLA-DPB1, ATM, CD40LG, DRD2, CSF2RB, IGF1R, BAK1, PIGA, CTNNB1, SGK1, RELA, BOK, CERS6, UNC5D, MIR200C,
IFN1@, NOX4, KHDRBS1, MAPK8, TP53, SLC25A31, CYFIP2, HSPD1, STAT1, HOXC6, GRB10, MAPK1, GZMH, HSP90AA1, IRF1, TCERG1, MINDY3, S1PR1, CLIC4, NAA50, AR, STAR, PAWR, DIABLO, PPARG,
OGFOD1, JUN, TJP2, PTPN1, HSPA1A, MZB1, CDH13, GSK3B, MIR149, RNF152, RTL10, FAF1, TLR3, SOD1, TNC, CDK5, BCL2L11, HDAC3, ACTB, BCL2L10, XBP1, CNKSR1, RIPK1, PTPN2, NR4A1,
EGR1, BIN1, ERBB2, PRKCA, IL16, IL24, GZMB, TP63, DUSP1, LGALS3, RAN, PLG, CYCS, PTEN, PIK3CG, NLRP12, TGFB1, KCNH2, EDN1, NGF, SIRT3, GJA1, VIPR1, PTPN13, HUWE1,
FAM32A, HSPB2, MAP3K11, HDGF, NR3C1, IGFBP3, DAB2IP, DFFA, STK38L, LGALS7, MIR125B1, PLAAT3, PINK1, IL18, BCAP31, STK3, ABCC6, MMP26, EIF5A, HSPA5, PMAIP1, TICAM1, NDN, USF1, RTN4,
MIR22, ITGB3, GJA5, KISS1, SERPINB2, ADAM28, NKX2-1, NOP53, EIF2S1, ETV4, FAM162A, IER3, PACS2, TNFRSF10B, PIAS1, POTEE, CABLES2, SIRT1, CGA, PPP1R13B, HNRNPK, VAV1, FOXG1, NGFR, RHOB,
DYRK2, AIFM1, BHLHE41, HRAS, MIR483, PIM2, PTGS2, AXL, BAX, MAP3K5, KITLG, NOD1, HNRNPH1P3, SARM1, APOE, BHLHE40, NOL3, MAPK3, EIF2AK2, FIS1, ALK, DAPK1, ANXA1, CFLAR, NCOA3,
PDCD4, MTCH1, MAPK10, HIF1A, SH2D1A, RAB6C, RPS6KA1, BNIP2, XAF1, PRKCZ, PPP1R13L, LGALS1, MAVS, TNFSF10, ZNF689, TERT, BIRC5, SRGN, S100A6, IL1RN, UCN, ADAR, CAV1, LTBR, BTG2,
YWHAQ, MAP3K1, GLRX3, IGFBP5, AKT1, THBS1, P2RX7, NHEJ1, TIA1, PRNP, BECN1, SNAI2, PTRH2, EZH2, MTOR, ENOX2, ERBB4, E2F1, CHEK2, NKX3-1, DICER1, CHAC1, TNF, XIAP, SNCA,
HK2, SMAD7, SLC25A5, MAPK14, TRAF3IP3, GABARAP, DIRAS3, HSPA4, DKK1, IDO2, BNIP3, PMS2, STK38, IFNG, HINT1, TNFRSF10A, BCL2L13, ATF4, THAP5, FOXO1, CAPN3, RIGI, EEF1A1, FASLG, MMP9,
CDKN1A, ESR2, CERK, TNFRSF14, IL21, APP, LGALS2, EGFR, CSNK2A1, CTSD, SEPTIN4, RB1, BID, ALOX15, TP73, WT1, SOX4, CASP8, YAP1, PYCARD, MYCN, CCAR1, CRP, FAS, BMF,
CLU, F2, NFKB1, FHIT, CAST, DDIT3, SPOP, COL18A1, ZNF224, FUBP1, POTEF, TRIM21, SKP2, PRKCD, CDKN2A, MTCH2, HTR1A, CASP2, BCL2L14, NTRK1, DAXX, BIK, BCL2, MMP2, PML,
IFNB1, IL1A, STAT3, CCL2, CASP9, CASP1, TSC2, ELAVL1, IFIH1, PTGES3, SERPINB9, HIPK2, BCL2L2, TCHP, IFT57, PLAAT4, PTPRH, CDC25A, ARL8B, TXNIP, PPP2CA, ATF3, MCL1, ERN1, LATS2,
TFPI2, BMI1, SH3GLB1, PPARA, BNIP3L, HAVCR2, THEM4, CAPN1, DAP3, MELK, RASSF1, CRK, CASP3, MIR34A, TLR7, LYN, TLR2, HIP1, CSF2, CASP6, TRAF4

Gene set: proapoptotic
